Organism: Caenorhabditis elegans
Source: WormEnrichr library Anatomic Associations WormBase 2018
Set type: genes associated with an anatomical structure

Genes (33):
cam-1, che-7, csk-1, cylc-2, dkf-2, dop-6, eat-4, efn-2, flp-10, flp-11, flp-8, flr-4, gcy-12, ida-1, mps-4, nhr-67, npr-1, npr-17, npr-22, npr-5, nssp-62, pnc-1, rig-1, rig-6, ser-2,
src-1, sre-4, tax-6, tyra-3, ugt-50, unc-103, unc-9, wrk-1

Set: AUAL(WBbt:0003872)
